PYROXD1 (Homo sapiens): relations recorded in MSigDB transcription factor motif sets

PYROXD1 has its expression controlled by ELK1; ETS1; ETV7; GABPA; GABPB1; GABPB2.